Organism: Rattus norvegicus
Source: Alliance of Genome Resources disease annotations
Evidence codes: IEA electronic annotation

Associated genes (1):
- Echs1 (enoyl-CoA hydratase, short chain 1): implicated via orthology, IEA based on ECHS1 (Hsa), Echs1 (Dme), Echs1 (Mmu)

Disease: mitochondrial short-chain enoyl-CoA hydratase 1 deficiency
A mitochondrial metabolism disease characterized by a spectrum of phenotypes including delayed psychomotor development, neurodegeneration, increased lactic acid, brain lesions in the basal ganglia, and dystonia that has material basis in homozygous or compound heterozygous mutation in the ECHS1 gene on chromosome 10q26.3.
Identifier: DOID:0070540
Synonyms: ECHS1D; ECHS1-RELATED CONDITION; ECHS1-RELATED DISORDERS
Parent terms: is a autosomal recessive disease; is a lipid metabolism disorder; is a Leigh disease; is a amino acid metabolic disorder
